Organism: Schizosaccharomyces pombe
Source: Gene Ontology annotations
Aspect: molecular function
Evidence codes: IBA biological aspect of ancestor; IEA electronic annotation

Genes annotated directly (1):
- pdx3: enables, IEA; IBA

GO term: pyridoxamine phosphate oxidase activity
Catalysis of the reaction: pyridoxamine 5'-phosphate + H2O + O2 = pyridoxal 5'-phosphate + NH4+ + H2O2. This activity can also oxidize pyridoxine 5'-phosphate to pyridoxal 5'-phosphate + H2O2.
Identifier: GO:0004733
Parent terms: is a oxidoreductase activity, acting on the CH-NH2 group of donors, oxygen as acceptor
